mitochondrial myopathy and ataxia
Xenopus tropicalis, Alliance of Genome Resources disease annotations

A mitochondrial DNA depletion syndrome characterized by cerebellar ataxia, congenital muscle involvement with histologic findings ranging from myopathic to dystrophic, and pigmentary retinopathy that has material basis in homozygous or compound heterozygous mutation in the MSTO1 gene on chromosome 1q22.

Identifier: DOID:0070750
Synonyms: mitochondrial myopathy-cerebellar ataxia-pigmentary retinopathy syndrome; MMYAT; MSTO1-related condition; MSTO1-related disorder
Parent terms: is a autosomal recessive disease; is a cerebellar ataxia; is a mitochondrial DNA depletion syndrome; is a mitochondrial myopathy
Evidence codes: IEA electronic annotation

Associated genes (1):
- msto1 (misato 1, mitochondrial distribution and morphology regulator): implicated via orthology, IEA based on MSTO1 (Hsa)
